GO term: type I activin receptor binding
Species: Homo sapiens
Database: Gene Ontology annotations
Description: Binding to a type I activin receptor.
Identifier: GO:0070698
Parent terms: is a activin receptor binding
Aspect: molecular function
Evidence codes: IDA direct assay; IMP mutant phenotype

Genes annotated directly (2):
- SMAD6 (SMAD family member 6): enables, IDA PMID:9436979
- NODAL (nodal growth differentiation factor): enables, IDA (occurs in trophoblast cell; part of apoptotic signaling pathway) PMID:15150278; IMP PMID:21356369
